Organism: Homo sapiens
Source: miEAA, miRTarBase mature

microRNAs (26):
hsa-miR-34b-3p, hsa-miR-4662b, hsa-miR-4647, hsa-miR-4534, hsa-miR-940, hsa-miR-485-5p, hsa-miR-6500-3p, hsa-miR-4426, hsa-miR-1827, hsa-miR-3929, hsa-miR-4768-3p, hsa-miR-8082, hsa-miR-1295b-5p, hsa-miR-7160-5p, hsa-miR-6884-5p, hsa-miR-4478, hsa-miR-4802-5p, hsa-miR-4649-3p, hsa-miR-3614-5p, hsa-miR-6893-5p, hsa-miR-4695-5p, hsa-miR-6808-5p, hsa-miR-1912-3p, hsa-miR-4722-5p, hsa-miR-665,
hsa-miR-4433a-3p

microRNA set: KRTAP9-6
